# PD233110

Organism: Homo sapiens
Source: Probes & Drugs

Targets (7):
- MEN1 (menin 1): biochemical pActivity 4.4
- KMT2A (lysine methyltransferase 2A): biochemical pActivity 4.4
- MAPT (microtubule associated protein tau): biochemical pActivity 4.82
- NPSR1 (neuropeptide S receptor 1): biochemical pActivity 4.6
- HTT (huntingtin): biochemical pActivity 4.45
- KDM4E (lysine demethylase 4E): biochemical pActivity 4.55
- ALDH1A1 (aldehyde dehydrogenase 1 family member A1): biochemical pActivity 4.7
